Organism: Rattus norvegicus
Source: Gene Ontology annotations
Aspect: biological process
Evidence codes: IDA direct assay

Genes annotated directly (1):
- Slc36a2 (solute carrier family 36 member 2): involved in, IDA PMID:20691150

GO term: positive regulation of glycine import across plasma membrane
Any process that activates or increases the frequency, rate or extent of glycine import.
Identifier: GO:1900925
Synonyms: up regulation of glycine import; up-regulation of glycine import; upregulation of glycine import
Parent terms: is a positive regulation of organic acid transport; is a positive regulation of transmembrane transport; is a positive regulation of amino acid transport; is a regulation of glycine import across plasma membrane
Regulates: positively regulates glycine import across plasma membrane
